GO term: positive regulation of extrinsic apoptotic signaling pathway
Species: Xenopus tropicalis
Database: Gene Ontology annotations
Description: Any process that activates or increases the frequency, rate or extent of extrinsic apoptotic signaling pathway.
Identifier: GO:2001238
Synonyms: positive regulation of extrinsic apoptotic signalling pathway
Parent terms: is a positive regulation of apoptotic signaling pathway; is a regulation of extrinsic apoptotic signaling pathway
Regulates: positively regulates extrinsic apoptotic signaling pathway
Aspect: biological process
Evidence codes: IBA biological aspect of ancestor; IEA electronic annotation

Genes annotated directly (3):
- bid (BH3 interacting domain death agonist): acts upstream of or within, IEA | involved in, IBA
- tnfsf10 (TNF superfamily member 10): acts upstream of or within, IEA | involved in, IBA
- tnfsf10l (tumor necrosis factor (ligand) superfamily, member 10 like): acts upstream of or within, IEA | involved in, IBA

Genes annotated directly: involved in, IBA (9):
bcl10 cd40lg faslg lta ltb tnf tnfsf11 tnfsf14 tnfsf15
